# PMC9217955-41598 2022 14933 MOESM8 ESM.xlsx-Dataset Comparisons-15 Common Elements In MASTL-IP And Our In Cello MASTL

Organism: Homo sapiens
Source: Enrichr library Rummagene kinases
Set type: gene sets mined from supplementary tables of open-access papers
Resource: https://rummagene.com/

Genes (15):
EIF5B, RPL3, NCAPG, PDE4D, DOCK7, RPL13, YBX1, G3BP1, MYBBP1A, SF3B1, LMNA, BAG3, NOLC1, H1-5, TOP1

Study: PMC9217955
